Organism: Homo sapiens
Source: Harmonizome dataset NURSA Protein Complexes
Set type: protein complex
Association: protein-protein complex associations by identification of protein in complex recovered using IP-MS
Measurement: protein complex by immuno-precipitation followed by mass spectrometry

Genes (37):
CCNL1, CDC5L, DCD, DDX17, DLAT, DLST, DSP, FAM135B, GUSB, HSPA2, HSPA5, HSPA6, HSPA8, INPPL1, IPMK, KANK2, KDM1A, KNL1, LMNA, NOLC1, OGDH, PCMTD1, PDHX, RPL11, RUVBL2,
TOP2A, TUBA1C, TUBA3E, TUBB, TUBB2A, TUBB4B, TUBB6, WASHC2A, WASHC5, ZMYND8, ZNF592, ZNF687

Gene set: BL6691 (KDM5D)
